clathrin binding
Aspergillus nidulans FGSC A4, Gene Ontology annotations

Binding to a clathrin heavy or light chain, the main components of the coat of coated vesicles and coated pits, and which also occurs in synaptic vesicles.

Identifier: GO:0030276
Parent terms: is a protein binding
Child terms with annotated genes: clathrin heavy chain binding (2); clathrin light chain binding (1)
Aspect: molecular function
Evidence codes: IBA biological aspect of ancestor; IEA electronic annotation

Genes annotated directly (3):
- ANIA_03821 (uncharacterized protein): enables, IBA
- ANIA_08798 (UBA/TS-N domain protein): enables, IBA
- ANIA_03696 (epsin): enables, IBA

Genes annotated directly: enables, IEA (4):
ANIA_02756 ANIA_03029 ANIA_05224 ANIA_05950

Further genes annotated to more specific terms (2):
- ANIA_02050 (clathrin light chain CLC1)
- ANIA_04463 (clathrin heavy chain)
